Organism: Danio rerio
Source: FishEnrichr library Phenotype GeneRIF Predicted zscore
Set type: genes predicted for the term from their co-expression with genes already linked to it

Genes (95):
ajuba akt2 alcamb amotl2a and1 and2 angptl2b arf1 bms1 boc cdh2 cdkn1ca cdon cdx4 cemip2 cers2b col18a1a col1a1a col4a5 col4a6 cxcl12b dld dlx3b efnb2b epha4a
ephb4a ephb4b etv4 ewsr1a fbl fbn3 fgf3 fgfr1a foxc1a frem1b frem3 fzd2 fzd7a fzd7b gar1 gata5 gata6 gli1 gli2a gli2b gpc4 greb1 gsc her1 her8a
hes1 hes3 hmcn2 hoxb1a hoxc9a hoxd4a id1 igf2bp1 ism1 jam3b lama1 lamb1a lfng meis3 meox1 nkx2.7 nog1 nom1 notch3 olig4 pcdh18b pes1 plod1a ptch2 rbmx
rock2a ror2 ryk sae1 sec31a selenoh sfrp1a smarca4a smo snai1a sox21a sp9 ssrp1a sulf1 unc45b vangl2 wls wnt5b yap1 ybx1

Gene list: pharyngeal arch 5
